RNA cap trimethylguanosine synthase activity
Saccharomyces cerevisiae S288C, Gene Ontology annotations

Catalysis of two successive methyl transfer reactions from AdoMet to the N-2 atom of guanosine, thereby converting 7-methylguanosine in an RNA cap to 2,2,7 trimethylguanosine.

Identifier: GO:0071164
Synonyms: cap hypermethylase activity; RNA trimethylguanosine synthase activity
Parent terms: is a RNA methyltransferase activity; is a S-adenosylmethionine-dependent methyltransferase activity
Aspect: molecular function
Evidence codes: IBA biological aspect of ancestor; IEA electronic annotation

Genes annotated directly (1):
- TGS1 (RNA methyltransferase): enables, IBA; IEA
